Set: Ganglioside GD1a (d18:0/24:0)
Species: Homo sapiens
Database: Harmonizome dataset HMDB Metabolites of Enzymes
Link: http://www.hmdb.ca/metabolites/HMDB11787
Set type: metabolite
Association: protein-metabolite associations by manual literature curation
Measurement: association by literature curation

Genes (39):
B3GALT5, B3GNT5, CD1A, CD1B, CD1C, CD1D, CD1E, CPTP, GBA2, GBGT1, GLTP, GLTPD2, GM2A, GPAA1, LBP, NPC2, PIGA, PIGB, PIGC, PIGF, PIGG, PIGH, PIGK, PIGL, PIGM,
PIGN, PIGO, PIGP, PIGQ, PIGS, PIGT, PIGU, PIGV, PIGW, PIGX, PIGY, PIGZ, PLEKHA8, PLEKHA8P1
